Obsessive-Compulsive Disorder
Homo sapiens, Enrichr library GeDiPNet 2023

Set type: genes associated with a disease
Resource: http://gedipnet.bicnirrh.res.in/

Genes (78):
ADCK1, ADNP, AFF2, ALMS1, AUTS2, BAZ1B, BCR, CARMIL1, CCKBR, CDK20, CHD2, CHD7, CLCN4, CLIP2, COASY, CRKL, DPF2, DRD2, EHMT1, ELN, FMR1, GCH1, GPR135, GTF2I, GTF2IRD1,
HCFC1, HDAC4, HDAC8, HDC, HIVEP1, HNRNPH2, HOXB8, HTR1D, HTR2A, IRAK1BP1, KCTD17, KMT2A, LAMA1, LIMK1, LINC02395, MAPK1, MED12, NECTIN1, NIPBL, NKX2-1, OCRL, PAH, PANK2, PCDH19, PHIP,
POGZ, POU1F1, PPM1D, PTEN, RAD21, RFC2, SEMA3E, SETD5, SGCE, SLC20A2, SLC35C1, SLC6A4, SLITRK1, SLITRK5, SMC1A, SMC3, TAFA2, TBL2, TBX1, TCF20, TLK2, TOR1A, TRIO, TRRAP, TTC19,
UBE2A, UBE3A, XK
